Kinase: TESK2 (testis associated actin remodelling kinase 2)
Species: Homo sapiens
Database: KEA3, Cheng.KSIN library
Content: kinase-substrate interactions compiled by Cheng and colleagues

Substrates (11):
CFL1 CHEK1 OTUD7B PINX1 POLK PRKACA RPS6KA2 RUVBL1 TRIM24 ZNF626 ZYX
